Organism: Homo sapiens
Source: Rat Genome Database disease ontology annotations
Evidence codes: EXP inferred from experiment; IAGP association of genotype and phenotype

Genes annotated directly (1):
- TNFRSF11A (TNF receptor superfamily member 11a): EXP from CTD; IAGP from OMIM; IAGP from ClinVar PMID:10615125; 1 more

Disease: familial expansile osteolysis
A bone remodeling disease characterized by increased bone remodeling with osteolytic lesions mainly affecting the appendicular skeleton, bone pain, pathological fractures, childhood onset of conductive hearing loss, and premature tooth loss that has material basis in heterozygous mutation in the TNFRSF11A gene on chromosome 18q21.33.
Identifier: DOID:0111542
Synonyms: EOF; FEO; HEPOD; hereditary expansile polyostotic osteolytic dysplasia; McCabe disease
Parent terms: is a autosomal dominant disease; is a Osteolysis
